# P granule (GO:0043186)

Organism: Caenorhabditis elegans
Source: WormEnrichr library GO Cellular Component 2018
Set type: genes annotated to a Gene Ontology cellular component

Genes (65):
- spn-4 (RRM domain-containing protein)
- ifet-1 (Translational repressor ifet-1)
- puf-5 (Pumilio domain-containing protein 5)
- ego-1 (RNA-directed RNA polymerase)
- glh-2 (ATP-dependent RNA helicase glh-2)
- meg-4 (J domain-containing protein)
- meg-2 (Protein meg-2)
- wago-1 (Argonaute protein wago-1)
- C05C10.2 (DNA2/NAM7 helicase-like C-terminal domain-containing protein;putative ATP-dependent helicase C05C10.2)
- tiar-1 (Cytotoxic granule-associated RNA binding protein tiar-1;RRM domain-containing protein)
- fbf-2 (Fem-3 mRNA-binding factor 2)
- gld-1 (Female germline-specific tumor suppressor gld-1)
- laf-1 (ATP-dependent RNA helicase laf-1)
- meg-3 (uncharacterized protein)
- mex-6 (Zinc finger protein mex-6)
- cid-1 (4Fe-4S ferredoxin-type domain-containing protein)
- puf-8 (PUM-HD domain-containing protein)
- car-1 (Protein LSM14 homolog car-1)
- cgh-1 (ATP-dependent RNA helicase cgh-1)
- mex-1 (C3H1-type domain-containing protein)
- parn-1 (3'-5' exoribonuclease parn-1)
- mex-5 (Zinc finger protein mex-5)
- pgl-2 (P granule abnormality protein 2)
- alg-4 (Putative protein tag-76)
- pos-1 (RNA-binding protein pos-1)
- dcap-2 (m7GpppN-mRNA hydrolase dcap-2)
- npp-10 (Nuclear pore complex protein Nup98)
- snr-7 (putative small nuclear ribonucleoprotein G)
- sir-2.4 (NAD-dependent protein deacetylase sir-2.4)
- hzl-1 (DNA2/NAM7 helicase-like C-terminal domain-containing protein)
- alg-3 (Argonaute (plant)-Like Gene)
- oma-1 (CCCH-type zinc finger protein oma-1)
- pie-1 (Pharynx and intestine in excess protein 1)
- ife-1 (Eukaryotic translation initiation factor 4E-1;eIF-4F 25 kDa subunit)
- deps-1 (P-granule-associated protein deps-1)
- oma-2 (CCCH-type zinc finger protein oma-2)
- nhl-2 (B box-type domain-containing protein)
- pab-1 (Polyadenylate-binding protein)
- prg-1 (Piwi-like protein 1)
- ccf-1 (CCR4-NOT transcription complex subunit 7)
- gld-4 (Poly(A) RNA polymerase gld-4)
- gld-2 (Poly(A) RNA polymerase gld-2;polynucleotide adenylyltransferase)
- dcap-1 (mRNA-decapping enzyme 1)
- csr-1 (Piwi domain-containing protein)
- snr-3 (Sm domain-containing protein;putative small nuclear ribonucleoprotein Sm D1)
- paa-1 (putative serine/threonine-protein phosphatase PP2A regulatory subunit)
- gls-1 (Germline survival defective-1)
- pan-1 (P-granule-associated novel protein 1)
- meg-1 (Protein meg-1)
- rde-12 (DEAD-box ATP-dependent RNA helicase rde-12)
- vbh-1 (RNA helicase)
- glh-4 (ATP-dependent RNA helicase glh-4)
- pgl-1 (Guanyl-specific ribonuclease pgl-1)
- snr-1 (Small nuclear ribonucleoprotein Sm D3)
- glh-3 (ATP-dependent RNA helicase glh-3)
- gld-3 (Defective in germ line development protein 3)
- drh-3 (Helicase ATP-binding domain-containing protein)
- mbk-2 (Dual specificity tyrosine-phosphorylation-regulated kinase mbk-2)
- snr-6 (putative small nuclear ribonucleoprotein E)
- pgl-3 (Guanyl-specific ribonuclease pgl-3)
- mex-3 (Growth-regulating factor;K Homology domain-containing protein)
- glh-1 (ATP-dependent RNA helicase glh-1)
- ddx-19 (RNA helicase)
- plp-1 (Transcriptional activator plp-1)
- asd-2 (K Homology domain-containing protein;RNA-binding protein asd-2)
